# Atg8 activating enzyme activity (GO:0019779)

Organism: Homo sapiens
Source: miEAA, GO Annotations indirect mature

microRNAs (29):
hsa-miR-4518 hsa-miR-210-3p hsa-miR-4687-5p hsa-miR-154-5p hsa-miR-6879-3p hsa-miR-96-5p hsa-miR-3922-5p hsa-miR-34a-5p hsa-miR-3127-5p hsa-miR-320c hsa-miR-451b hsa-miR-6895-5p hsa-miR-3918 hsa-miR-4640-3p hsa-miR-4708-3p hsa-miR-4640-5p hsa-miR-6783-5p hsa-miR-6749-3p hsa-miR-4753-5p hsa-miR-6802-3p hsa-miR-4726-5p hsa-miR-4685-5p hsa-miR-6826-5p hsa-miR-106a-5p hsa-miR-6837-5p
hsa-miR-375-3p hsa-miR-1266-5p hsa-miR-4733-3p hsa-miR-6753-5p
